Organism: Mus musculus
Source: miEAA, MNDR precursor

microRNAs (1):
- mmu-mir-192

microRNA set: Diabetic nephropathy susceptibility
